Organism: Caenorhabditis elegans
Source: Gene Ontology annotations
Aspect: biological process
Evidence codes: IBA biological aspect of ancestor

Genes annotated directly (3):
- mtg-1 (CP-type G domain-containing protein;Mitochondrial GTPase 1): involved in, IBA
- nsun-2 (Doublecortin domain-containing protein;SAM-dependent MTase RsmB/NOP-type domain-containing protein;tRNA (cytosine(34)-C(5))-methyltransferase): involved in, IBA
- mals-1: involved in, IBA

GO term: mitochondrial large ribosomal subunit assembly
The aggregation, arrangement and bonding together of a set of components to form a mitochondrial large ribosomal subunit.
Identifier: GO:1902775
Synonyms: mitochondrial large ribosomal subunit formation
Parent terms: is a ribosomal large subunit assembly; part of mitochondrial ribosome assembly
